Organism: Bos taurus
Source: Gene Ontology annotations
Aspect: biological process
Evidence codes: EXP inferred from experiment; IDA direct assay; IEP expression pattern

Genes annotated directly (1):
- GAPDH (glyceraldehyde-3-phosphate dehydrogenase): involved in, EXP (occurs in cerebral hemisphere) PMID:12488440; IDA (occurs in cerebral hemisphere) PMID:12488440; IEP (occurs in cerebral hemisphere) PMID:12488440

GO term: regulation of neurotransmitter loading into synaptic vesicle
Any process that modulates the frequency, rate or extent of neurotransmitter loading into synaptic vesicles.
Identifier: GO:0099162
Synonyms: regulation of neurotransmitter uptake into synaptic vesicle; regulation of synaptic vesicle neurotransmitter loading
Parent terms: is a regulation of neurotransmitter transport; is a regulation of synaptic vesicle cycle
Regulates: regulates neurotransmitter loading into synaptic vesicle
